microRNA set: EXPH5
Species: Homo sapiens
Database: miEAA, miRTarBase mature

microRNAs (23):
hsa-let-7a-5p, hsa-miR-1225-3p, hsa-miR-1233-3p, hsa-miR-1247-3p, hsa-miR-1262, hsa-miR-129-5p, hsa-miR-1323, hsa-miR-18a-5p, hsa-miR-3145-5p, hsa-miR-4299, hsa-miR-450b-5p, hsa-miR-4701-3p, hsa-miR-4738-3p, hsa-miR-507, hsa-miR-542-3p, hsa-miR-548o-3p, hsa-miR-548p, hsa-miR-557, hsa-miR-658, hsa-miR-6736-5p, hsa-miR-6742-3p, hsa-miR-6776-5p, hsa-miR-877-3p
